Organism: Mus musculus
Source: MSigDB 2026.2.Mm, Mammalian Phenotype Ontology

Members (8):
- Dcaf17 (DDB1 and CUL4 associated factor 17)
- Agbl5 (ATP/GTP binding protein-like 5)
- Cep78 (centrosomal protein 78)
- Katnb1 (katanin p80 (WD40-containing) subunit B 1)
- Lrguk (leucine-rich repeats and guanylate kinase domain containing)
- Spata20 (spermatogenesis associated 20)
- Katnal2 (katanin p60 subunit A-like 2)
- Ccdc146 (coiled-coil domain containing 146)

Gene list: MP_ABNORMAL_MANCHETTE_PERINUCLEAR_RING_MORPHOLOGY
any structural morphology of the ring-like portion of the manchette that surrounds the base of the elongating spermatid nucleus below the acroplaxome marginal ring and plays a key role in shaping the nucleus and the sperm head; microtubules extend from the perinuclear ring into the cytoplasm and/or basal body of the spermatid
Exact source: MP:0031373
